Organism: Mus musculus
Source: Gene Ontology annotations
Aspect: biological process
Evidence codes: IDA direct assay; IEA electronic annotation; IMP mutant phenotype; ISO sequence orthology

Genes annotated directly (3):
- Usp25 (ubiquitin specific peptidase 25): acts upstream of or within, ISO
- Traf3ip2 (TRAF3 interacting protein 2): acts upstream of or within, ISO | involved in, IDA (part of inflammatory response) PMID:17277779; IMP (part of inflammatory response) PMID:17277779; IMP (part of eosinophil mediated immunity; part of cytokine-mediated signaling pathway) PMID:19155511; IEA; 2 more
- Map3k7 (mitogen-activated protein kinase kinase kinase 7): involved in, IEA; ISO

Genes annotated directly: acts upstream of or within, ISO | involved in, IEA; ISO (4):
- Il17a (interleukin 17A)
- Il17rc (interleukin 17 receptor C)
- Traf6 (TNF receptor-associated factor 6)
- Il17ra (interleukin 17 receptor A)

GO term: interleukin-17A-mediated signaling pathway
The series of molecular signals initiated by interleukin-17A binding to its receptor on the surface of a target cell, and ending with the regulation of a downstream cellular process, e.g. transcription.
Identifier: GO:0038173
Synonyms: IL-17A-mediated signaling pathway; IL17A signaling pathway; interleukin-17A-mediated signalling pathway
Parent terms: is a cytokine-mediated signaling pathway
